Organism: Homo sapiens
Source: Enrichr library BioPlex 2017
Set type: proteins that physically interact with the named protein or belong to its complex
Resource: http://bioplex.hms.harvard.edu/

Genes (13):
LASP1, RNF123, ARPIN, TES, PEX19, CTH, TSPAN5, NME2P1, UBE2E3, PMVK, EIF4EBP2, TKFC, STAMBP

Set: RDH12
